Organism: Homo sapiens
Source: Harmonizome dataset DISEASES Text-mining Gene-Disease Association Evidence Scores
Set type: disease
Association: gene-disease associations from automated text-mining of biomedical literature
Measurement: association by text-mining

Genes (14):
- S100A9 (S100 calcium binding protein A9)
- CUTA (cutA divalent cation tolerance homolog)
- SLC25A20 (solute carrier family 25 member 20)
- CXCR6 (C-X-C motif chemokine receptor 6)
- CXCL16 (C-X-C motif chemokine ligand 16)
- SMUG1 (single-strand-selective monofunctional uracil-DNA glycosylase 1)
- F10 (coagulation factor X)
- TP53 (tumor protein p53)
- CD68 (CD68 molecule)
- TAP1 (transporter 1, ATP binding cassette subfamily B member)
- SLC2A1 (solute carrier family 2 member 1)
- ITGAM (integrin subunit alpha M)
- TLR4 (toll like receptor 4)
- LYZ (lysozyme)

Set: xanthogranulomatous cholecystitis
